regulation of MAP kinase activity
Bos taurus, Gene Ontology annotations

Any process that modulates the frequency, rate or extent of MAP kinase activity.

Identifier: GO:0043405
Synonyms: Regulation of MAPK activity; regulation of mitogen activated protein kinase activity; regulation of mitogen-activated protein kinase activity
Parent terms: is a regulation of protein serine/threonine kinase activity
Child terms with annotated genes: positive regulation of MAP kinase activity (1); negative regulation of MAP kinase activity (4); regulation of JUN kinase activity (3)
Aspect: biological process
Evidence codes: ISS sequence or structural similarity

Genes annotated directly (2):
- CDK12 (cyclin dependent kinase 12): involved in, ISS
- TRIB2 (tribbles pseudokinase 2): involved in, ISS

Further genes annotated to more specific terms (5):
ADIPOQ, AIDA, DNAJA1, MAP3K7, STK38
